FUBP1 (far upstream element binding protein 1)
Homo sapiens, TFLink, small-scale evidence

Targets (2):
- CDKN1A (cyclin dependent kinase inhibitor 1A): inferred by curator [TRRUST]; PMID 29087512, 24117486
- MYC (MYC proto-oncogene, bHLH transcription factor): inferred by curator [TRRUST]; PMID 11239393, 18193062, 29087512, 24117486
